# Mitotic arrest phase fetal germ cell, Fetal gonad (part 1 of 2)

Organism: Homo sapiens
Source: CellMarker 2.0
Tissue: Fetal gonad
Condition: normal

Marker genes (1008):
- FAM50B (family with sequence similarity 50 member B): single-cell sequencing (PMID 28457750)
- ZDBF2: single-cell sequencing (PMID 28457750)
- DMRTC2: single-cell sequencing (PMID 28457750)
- MACO1: reported as TMEM57; single-cell sequencing (PMID 28457750)
- GRB10: single-cell sequencing (PMID 28457750)
- RAP1GDS1: single-cell sequencing (PMID 28457750)
- BTBD3: single-cell sequencing (PMID 28457750)
- ASCC1: single-cell sequencing (PMID 28457750)
- MED19: single-cell sequencing (PMID 28457750)
- ALKBH5: single-cell sequencing (PMID 28457750)
- HOXB7: single-cell sequencing (PMID 28457750)
- SMAD4: single-cell sequencing (PMID 28457750)
- PHF13: single-cell sequencing (PMID 28457750)
- ID2-AS1: single-cell sequencing (PMID 28457750)
- DNAH7 (dynein axonemal heavy chain 7): single-cell sequencing (PMID 28457750)
- ADAD1: single-cell sequencing (PMID 28457750)
- GBP2 (guanylate binding protein 2): single-cell sequencing (PMID 28457750)
- SPR: single-cell sequencing (PMID 28457750)
- MPP7: single-cell sequencing (PMID 28457750)
- EPN2 (epsin 2): single-cell sequencing (PMID 28457750)
- SLC40A1: single-cell sequencing (PMID 28457750)
- NCK2: single-cell sequencing (PMID 28457750)
- SYPL1: single-cell sequencing (PMID 28457750)
- TAF2: single-cell sequencing (PMID 28457750)
- ZBTB18: single-cell sequencing (PMID 28457750)
- CALHM6: reported as FAM26F; single-cell sequencing (PMID 28457750)
- CTNNBIP1: single-cell sequencing (PMID 28457750)
- ID2: single-cell sequencing (PMID 28457750)
- DUSP10: single-cell sequencing (PMID 28457750)
- MED27: single-cell sequencing (PMID 28457750)
- JMJD1C: single-cell sequencing (PMID 28457750)
- SLCO1B3: single-cell sequencing (PMID 28457750)
- MORC2: single-cell sequencing (PMID 28457750)
- RXRA: single-cell sequencing (PMID 28457750)
- STRN4: single-cell sequencing (PMID 28457750)
- HAGH: single-cell sequencing (PMID 28457750)
- KANSL1: single-cell sequencing (PMID 28457750)
- KCTD2: single-cell sequencing (PMID 28457750)
- CLK3: single-cell sequencing (PMID 28457750)
- AGGF1: single-cell sequencing (PMID 28457750)
- ROPN1L: single-cell sequencing (PMID 28457750)
- DENND2C: single-cell sequencing (PMID 28457750)
- NFIA: single-cell sequencing (PMID 28457750)
- MAGEB2: single-cell sequencing (PMID 28457750)
- CHMP2B: single-cell sequencing (PMID 28457750)
- HOXC10: single-cell sequencing (PMID 28457750)
- GUCY1B1: reported as GUCY1B3; single-cell sequencing (PMID 28457750)
- MPRIP: single-cell sequencing (PMID 28457750)
- SIGIRR: single-cell sequencing (PMID 28457750)
- SYNE1: single-cell sequencing (PMID 28457750)
- NANOS2: single-cell sequencing (PMID 28457750)
- CAMK2B: single-cell sequencing (PMID 28457750)
- CAMK1D: single-cell sequencing (PMID 28457750)
- EPB41L4B: single-cell sequencing (PMID 28457750)
- IQCK: single-cell sequencing (PMID 28457750)
- DUSP22: single-cell sequencing (PMID 28457750)
- LRIG1 (leucine rich repeats and immunoglobulin like domains 1): single-cell sequencing (PMID 28457750)
- FAM174A: single-cell sequencing (PMID 28457750)
- PLPPR1: reported as LPPR1; single-cell sequencing (PMID 28457750)
- TMCO1: single-cell sequencing (PMID 28457750)
- SCCPDH: single-cell sequencing (PMID 28457750)
- NFKBIA: single-cell sequencing (PMID 28457750)
- ZBTB43: single-cell sequencing (PMID 28457750)
- SPO11: single-cell sequencing (PMID 28457750)
- SMARCD3: single-cell sequencing (PMID 28457750)
- ARRDC3: single-cell sequencing (PMID 28457750)
- RRBP1: single-cell sequencing (PMID 28457750)
- HOXC9: single-cell sequencing (PMID 28457750)
- TADA3: single-cell sequencing (PMID 28457750)
- FHL1 (four and a half LIM domains 1): single-cell sequencing (PMID 28457750)
- PLD6: single-cell sequencing (PMID 28457750)
- LTBP1: single-cell sequencing (PMID 28457750)
- HES1: single-cell sequencing (PMID 28457750)
- PRAME: single-cell sequencing (PMID 28457750)
- MAB21L3 (mab-21 like 3): single-cell sequencing (PMID 28457750)
- ACSL1: single-cell sequencing (PMID 28457750)
- CAND2: single-cell sequencing (PMID 28457750)
- RBM46: single-cell sequencing (PMID 28457750)
- MAGEB1 (MAGE family member B1): single-cell sequencing (PMID 28457750)
- SMYD2: single-cell sequencing (PMID 28457750)
- SNX30 (sorting nexin family member 30): single-cell sequencing (PMID 28457750)
- EPB41L1: single-cell sequencing (PMID 28457750)
- ABALON: single-cell sequencing (PMID 28457750)
- S100A11: single-cell sequencing (PMID 28457750)
- BAIAP2L1: single-cell sequencing (PMID 28457750)
- OBSL1 (obscurin like cytoskeletal adaptor 1): single-cell sequencing (PMID 28457750)
- LMF1: single-cell sequencing (PMID 28457750)
- TSPYL2 (TSPY like 2): single-cell sequencing (PMID 28457750)
- ILKAP: single-cell sequencing (PMID 28457750)
- MED10: single-cell sequencing (PMID 28457750)
- EPB41L3: single-cell sequencing (PMID 28457750)
- KLHL23: single-cell sequencing (PMID 28457750)
- CSRP2 (cysteine and glycine rich protein 2): single-cell sequencing (PMID 28457750)
- KLC1: single-cell sequencing (PMID 28457750)
- ME2: single-cell sequencing (PMID 28457750)
- PTOV1: single-cell sequencing (PMID 28457750)
- CADM1: single-cell sequencing (PMID 28457750)
- NFIC: single-cell sequencing (PMID 28457750)
- PAGE2B: single-cell sequencing (PMID 28457750)
- SLC25A31: single-cell sequencing (PMID 28457750)
- TEX15: single-cell sequencing (PMID 28457750)
- RFX6: single-cell sequencing (PMID 28457750)
- BMPR1B: single-cell sequencing (PMID 28457750)
- COLEC11: single-cell sequencing (PMID 28457750)
- ARHGEF19: single-cell sequencing (PMID 28457750)
- SYCP2L: single-cell sequencing (PMID 28457750)
- GIT1: single-cell sequencing (PMID 28457750)
- NELL2: single-cell sequencing (PMID 28457750)
- GPR137: single-cell sequencing (PMID 28457750)
- SH2D4A: single-cell sequencing (PMID 28457750)
- FAM53B: single-cell sequencing (PMID 28457750)
- NPNT: single-cell sequencing (PMID 28457750)
- SYTL3: single-cell sequencing (PMID 28457750)
- GNG4: single-cell sequencing (PMID 28457750)
- PAGE1: single-cell sequencing (PMID 28457750)
- UGDH-AS1: single-cell sequencing (PMID 28457750)
- IRF4: reported as MUM1; single-cell sequencing (PMID 28457750)
- TNRC6B: single-cell sequencing (PMID 28457750)
- ZCCHC10: single-cell sequencing (PMID 28457750)
- AMPH (amphiphysin): single-cell sequencing (PMID 28457750)
- DSG3: single-cell sequencing (PMID 28457750)
- NRG1: single-cell sequencing (PMID 28457750)
- ID3: single-cell sequencing (PMID 28457750)
- SMS: single-cell sequencing (PMID 28457750)
- ENPP7P13 (ectonucleotide pyrophosphatase/phosphodiesterase 7 pseudogene 13): single-cell sequencing (PMID 28457750)
- ID1: single-cell sequencing (PMID 28457750)
- ABCC9: single-cell sequencing (PMID 28457750)
- ZBTB16: single-cell sequencing (PMID 28457750)
- ARL6IP4: single-cell sequencing (PMID 28457750)
- MAT2B: single-cell sequencing (PMID 28457750)
- CREBBP: single-cell sequencing (PMID 28457750)
- ARHGAP39: single-cell sequencing (PMID 28457750)
- CNTNAP2: single-cell sequencing (PMID 28457750)
- CASD1: single-cell sequencing (PMID 28457750)
- CTSF: single-cell sequencing (PMID 28457750)
- MLLT3: single-cell sequencing (PMID 28457750)
- PPP4R3C: reported as SMEK3P; single-cell sequencing (PMID 28457750)
- FAM133A: single-cell sequencing (PMID 28457750)
- MADD (MAP kinase activating death domain): single-cell sequencing (PMID 28457750)
- AGMO (alkylglycerol monooxygenase): single-cell sequencing (PMID 28457750)
- CPNE5: single-cell sequencing (PMID 28457750)
- MAGEA11: single-cell sequencing (PMID 28457750)
- NUTM2B-AS1: single-cell sequencing (PMID 28457750)
- GNAS: single-cell sequencing (PMID 28457750)
- GLUL: single-cell sequencing (PMID 28457750)
- FKBP2: single-cell sequencing (PMID 28457750)
- SKIDA1 (SKI/DACH domain containing 1): single-cell sequencing (PMID 28457750)
- RAE1: single-cell sequencing (PMID 28457750)
- ZCWPW1 (zinc finger CW-type and PWWP domain containing 1): single-cell sequencing (PMID 28457750)
- VAMP5: single-cell sequencing (PMID 28457750)
- BAG6: single-cell sequencing (PMID 28457750)
- CRYBG3 (crystallin beta-gamma domain containing 3): single-cell sequencing (PMID 28457750)
- HERC2: single-cell sequencing (PMID 28457750)
- DNALI1: single-cell sequencing (PMID 28457750)
- NKAPL: single-cell sequencing (PMID 28457750)
- XPOT: single-cell sequencing (PMID 28457750)
- DENND1B: single-cell sequencing (PMID 28457750)
- ZNF830: single-cell sequencing (PMID 28457750)
- YY2 (YY2 transcription factor): single-cell sequencing (PMID 28457750)
- TCF3: single-cell sequencing (PMID 28457750)
- PLPPR5: reported as LPPR5; single-cell sequencing (PMID 28457750)
- AP1AR: single-cell sequencing (PMID 28457750)
- FAM178B: single-cell sequencing (PMID 28457750)
- UBE2E3: single-cell sequencing (PMID 28457750)
- PDCL3: single-cell sequencing (PMID 28457750)
- STAT1: single-cell sequencing (PMID 28457750)
- STK31: single-cell sequencing (PMID 28457750)
- RAPGEF4: single-cell sequencing (PMID 28457750)
- KIF3A: single-cell sequencing (PMID 28457750)
- RHOXF1: single-cell sequencing (PMID 28457750)
- MTMR3: single-cell sequencing (PMID 28457750)
- ANKRD50: single-cell sequencing (PMID 28457750)
- RBM4B: single-cell sequencing (PMID 28457750)
- AURKC: single-cell sequencing (PMID 28457750)
- MB21D2: single-cell sequencing (PMID 28457750)
- RGMA: single-cell sequencing (PMID 28457750)
- USP42 (ubiquitin specific peptidase 42): single-cell sequencing (PMID 28457750)
- SLU7: single-cell sequencing (PMID 28457750)
- AK9: single-cell sequencing (PMID 28457750)
- TBPL1: single-cell sequencing (PMID 28457750)
- VCX3A: single-cell sequencing (PMID 28457750)
- ZFAND5: single-cell sequencing (PMID 28457750)
- CLOCK: single-cell sequencing (PMID 28457750)
- FAM117A: single-cell sequencing (PMID 28457750)
- ARRDC4: single-cell sequencing (PMID 28457750)
- PER3: single-cell sequencing (PMID 28457750)
- PLEKHO1: single-cell sequencing (PMID 28457750)
- IFT25: single-cell sequencing (PMID 28457750)
- CYP4X1 (cytochrome P450 family 4 subfamily X member 1): single-cell sequencing (PMID 28457750)
- PITRM1: single-cell sequencing (PMID 28457750)
- PHC2: single-cell sequencing (PMID 28457750)
- BRD2: single-cell sequencing (PMID 28457750)
- EID3: single-cell sequencing (PMID 28457750)
- MTDH: single-cell sequencing (PMID 28457750)
- PVALB: single-cell sequencing (PMID 28457750)
- MLF1: single-cell sequencing (PMID 28457750)
- BRD1: single-cell sequencing (PMID 28457750)
- SATB1: single-cell sequencing (PMID 28457750)
- ARHGAP17: single-cell sequencing (PMID 28457750)
- HDGF (heparin binding growth factor): single-cell sequencing (PMID 28457750)
- EGFL7: single-cell sequencing (PMID 28457750)
- FBXO4: single-cell sequencing (PMID 28457750)
- SLC25A14: single-cell sequencing (PMID 28457750)
- RNASEH2B: single-cell sequencing (PMID 28457750)
- DTD1: single-cell sequencing (PMID 28457750)
- HSPA1B: single-cell sequencing (PMID 28457750)
- RGS7: single-cell sequencing (PMID 28457750)
- RASGEF1B: single-cell sequencing (PMID 28457750)
- MMP11: single-cell sequencing (PMID 28457750)
- TRIM29: single-cell sequencing (PMID 28457750)
- IFT57: single-cell sequencing (PMID 28457750)
- EIF2B2: single-cell sequencing (PMID 28457750)
- NR2F1: single-cell sequencing (PMID 28457750)
- TPTE: single-cell sequencing (PMID 28457750)
- OXR1: single-cell sequencing (PMID 28457750)
- GMPS: single-cell sequencing (PMID 28457750)
- MEIKIN (meiotic kinetochore factor): single-cell sequencing (PMID 28457750)
- CIART: single-cell sequencing (PMID 28457750)
- LY6H: single-cell sequencing (PMID 28457750)
- TMEM39B: single-cell sequencing (PMID 28457750)
- CCDC88A: single-cell sequencing (PMID 28457750)
- SSBP3: single-cell sequencing (PMID 28457750)
- ARHGAP20 (Rho GTPase activating protein 20): single-cell sequencing (PMID 28457750)
- ANGPTL4: single-cell sequencing (PMID 28457750)
- CDK6: single-cell sequencing (PMID 28457750)
- MPP1: single-cell sequencing (PMID 28457750)
- YBX3: single-cell sequencing (PMID 28457750)
- DCAF4L2: single-cell sequencing (PMID 28457750)
- C1orf50: single-cell sequencing (PMID 28457750)
- KCMF1: single-cell sequencing (PMID 28457750)
- ATP6V1C1: single-cell sequencing (PMID 28457750)
- ARID3B: single-cell sequencing (PMID 28457750)
- IMPACT: single-cell sequencing (PMID 28457750)
- ARHGAP21: single-cell sequencing (PMID 28457750)
- TSC2: single-cell sequencing (PMID 28457750)
- VAMP2: single-cell sequencing (PMID 28457750)
- CIBAR1: reported as FAM92A1; single-cell sequencing (PMID 28457750)
- WFDC2: single-cell sequencing (PMID 28457750)
- STN1: reported as OBFC1; single-cell sequencing (PMID 28457750)
- TEX12: single-cell sequencing (PMID 28457750)
- ME1: single-cell sequencing (PMID 28457750)
- PASD1: single-cell sequencing (PMID 28457750)
- EVI5 (ecotropic viral integration site 5): single-cell sequencing (PMID 28457750)
- PAK4: single-cell sequencing (PMID 28457750)
- FGFR1OP2: single-cell sequencing (PMID 28457750)
- CHEK2P2: single-cell sequencing (PMID 28457750)
- WDR45B: single-cell sequencing (PMID 28457750)
- MAP2K7: single-cell sequencing (PMID 28457750)
- LANCL1: single-cell sequencing (PMID 28457750)
- RCN2: single-cell sequencing (PMID 28457750)
- IL13RA1: single-cell sequencing (PMID 28457750)
- PIGH: single-cell sequencing (PMID 28457750)
- NFATC1: single-cell sequencing (PMID 28457750)
- IRGM: single-cell sequencing (PMID 28457750)
- YPEL3: single-cell sequencing (PMID 28457750)
- RGMB: single-cell sequencing (PMID 28457750)
- KLC4: single-cell sequencing (PMID 28457750)
- PTGER4P2-CDK2AP2P2: single-cell sequencing (PMID 28457750)
- MSI1: single-cell sequencing (PMID 28457750)
- ANXA11: single-cell sequencing (PMID 28457750)
- ZNF507: single-cell sequencing (PMID 28457750)
- ABHD10: single-cell sequencing (PMID 28457750)
- KMT2B: single-cell sequencing (PMID 28457750)
- RTL6: reported as MAR6; single-cell sequencing (PMID 28457750)
- IQCB1: single-cell sequencing (PMID 28457750)
- CCNI: single-cell sequencing (PMID 28457750)
- DLEU1: single-cell sequencing (PMID 28457750)
- CIB1: single-cell sequencing (PMID 28457750)
- PPME1: single-cell sequencing (PMID 28457750)
- C20orf96: single-cell sequencing (PMID 28457750)
- PPM1J: single-cell sequencing (PMID 28457750)
- COX7B2: single-cell sequencing (PMID 28457750)
- DNAJA4: single-cell sequencing (PMID 28457750)
- ZBTB33: single-cell sequencing (PMID 28457750)
- BLVRA: single-cell sequencing (PMID 28457750)
- MPP2: single-cell sequencing (PMID 28457750)
- ARL4A: single-cell sequencing (PMID 28457750)
- DNAJB6: single-cell sequencing (PMID 28457750)
- RAB28: single-cell sequencing (PMID 28457750)
- PARP15: single-cell sequencing (PMID 28457750)
- MEIS1: single-cell sequencing (PMID 28457750)
- ANKRD20A8P: single-cell sequencing (PMID 28457750)
- PHF6: single-cell sequencing (PMID 28457750)
- UXS1: single-cell sequencing (PMID 28457750)
- SOX30: single-cell sequencing (PMID 28457750)
- TRPS1: single-cell sequencing (PMID 28457750)
- MAGEB16: single-cell sequencing (PMID 28457750)
- NR3C2: single-cell sequencing (PMID 28457750)
- FKBP6: single-cell sequencing (PMID 28457750)
- NRAP: single-cell sequencing (PMID 28457750)
- CCDC91: single-cell sequencing (PMID 28457750)
- BID: single-cell sequencing (PMID 28457750)
- NBR1: single-cell sequencing (PMID 28457750)
- CAVIN3: reported as PRKCDBP; single-cell sequencing (PMID 28457750)
- FAM228B: single-cell sequencing (PMID 28457750)
- PPP6R1: single-cell sequencing (PMID 28457750)
- CIB2: single-cell sequencing (PMID 28457750)
- SYNGR3: single-cell sequencing (PMID 28457750)
- TDRD1: single-cell sequencing (PMID 28457750)
- ESX1: single-cell sequencing (PMID 28457750)
- PRKD1: single-cell sequencing (PMID 28457750)
- ARHGAP35: single-cell sequencing (PMID 28457750)
- NRIP1: single-cell sequencing (PMID 28457750)
- PIK3CG: single-cell sequencing (PMID 28457750)
- NDUFAF6: single-cell sequencing (PMID 28457750)
- C6orf62 (chromosome 6 open reading frame 62): single-cell sequencing (PMID 28457750)
- CSNK2A2: single-cell sequencing (PMID 28457750)
- ISG15: single-cell sequencing (PMID 28457750)
- SEL1L: single-cell sequencing (PMID 28457750)
- RUFY3: single-cell sequencing (PMID 28457750)
- NDRG2: single-cell sequencing (PMID 28457750)
- DES: single-cell sequencing (PMID 28457750)
- MYH9: single-cell sequencing (PMID 28457750)
- ODC1: single-cell sequencing (PMID 28457750)
- EFNA1: single-cell sequencing (PMID 28457750)
- ZCCHC2: single-cell sequencing (PMID 28457750)
- GALNT2: single-cell sequencing (PMID 28457750)
- RBM27: single-cell sequencing (PMID 28457750)
- NINJ1: single-cell sequencing (PMID 28457750)
- MLH1: single-cell sequencing (PMID 28457750)
- DGUOK: single-cell sequencing (PMID 28457750)
- ABCA5: single-cell sequencing (PMID 28457750)
- TTLL1: single-cell sequencing (PMID 28457750)
- MRC1: single-cell sequencing (PMID 28457750)
- VGLL4: single-cell sequencing (PMID 28457750)
- SHISA9: single-cell sequencing (PMID 28457750)
- SNAP91: single-cell sequencing (PMID 28457750)
- PALLD: single-cell sequencing (PMID 28457750)
- TSPAN3: single-cell sequencing (PMID 28457750)
- RBCK1: single-cell sequencing (PMID 28457750)
- NCBP3: reported as C17orf85; single-cell sequencing (PMID 28457750)
- ACOT4: single-cell sequencing (PMID 28457750)
- OBI1: reported as RNF219; single-cell sequencing (PMID 28457750)
- TOMM34: single-cell sequencing (PMID 28457750)
- ZFAND3: single-cell sequencing (PMID 28457750)
- PNRC1: single-cell sequencing (PMID 28457750)
- ATP9A: single-cell sequencing (PMID 28457750)
- SETD3: single-cell sequencing (PMID 28457750)
- DLX6: single-cell sequencing (PMID 28457750)
- FTCD: single-cell sequencing (PMID 28457750)
- AGAP3: single-cell sequencing (PMID 28457750)
- PCED1A: single-cell sequencing (PMID 28457750)
- PAX6: single-cell sequencing (PMID 28457750)
- MAD1L1: single-cell sequencing (PMID 28457750)
- ZNF280C: single-cell sequencing (PMID 28457750)
- NGLY1: single-cell sequencing (PMID 28457750)
- MAP2K5 (mitogen-activated protein kinase kinase 5): single-cell sequencing (PMID 28457750)
- ABCA3: single-cell sequencing (PMID 28457750)
- COXFA4L3: single-cell sequencing (PMID 28457750)
- TMSB15A (thymosin beta 15A): single-cell sequencing (PMID 28457750)
- VAV3: single-cell sequencing (PMID 28457750)
- PHF21A: single-cell sequencing (PMID 28457750)
- STK24: single-cell sequencing (PMID 28457750)
- LTBP3: single-cell sequencing (PMID 28457750)
- TFAP2A: single-cell sequencing (PMID 28457750)
- MORN2: single-cell sequencing (PMID 28457750)
- MIER1: single-cell sequencing (PMID 28457750)
- LZIC: single-cell sequencing (PMID 28457750)
- THRA: single-cell sequencing (PMID 28457750)
- CLGN (calmegin): single-cell sequencing (PMID 28457750)
- UBE2L6: single-cell sequencing (PMID 28457750)
- NIPA1 (NIPA magnesium transporter 1): single-cell sequencing (PMID 28457750)
- SHQ1: single-cell sequencing (PMID 28457750)
- LY6G5C: single-cell sequencing (PMID 28457750)
- SHC4: single-cell sequencing (PMID 28457750)
- AADAT (aminoadipate aminotransferase): single-cell sequencing (PMID 28457750)
- NDRG1: single-cell sequencing (PMID 28457750)
- FMN1: single-cell sequencing (PMID 28457750)
- USP3 (ubiquitin specific peptidase 3): single-cell sequencing (PMID 28457750)
- PSTK: single-cell sequencing (PMID 28457750)
- PARP8: single-cell sequencing (PMID 28457750)
- DACH1: single-cell sequencing (PMID 28457750)
- EYA2 (EYA transcriptional coactivator and phosphatase 2): single-cell sequencing (PMID 28457750)
- CCDC82: single-cell sequencing (PMID 28457750)
- FN1: single-cell sequencing (PMID 28457750)
- DUSP5: single-cell sequencing (PMID 28457750)
- TAF7L: single-cell sequencing (PMID 28457750)
- SIX1 (SIX homeobox 1): single-cell sequencing (PMID 28457750)
- UROS: single-cell sequencing (PMID 28457750)
- PPP1R36: single-cell sequencing (PMID 28457750)
- HOXD8: single-cell sequencing (PMID 28457750)
- CABLES1: single-cell sequencing (PMID 28457750)
- TSPYL5: single-cell sequencing (PMID 28457750)
- SOHLH1: single-cell sequencing (PMID 28457750)
- THBS4: single-cell sequencing (PMID 28457750)
- PAGE2: single-cell sequencing (PMID 28457750)
- ERRFI1: single-cell sequencing (PMID 28457750)
- ZNF652: single-cell sequencing (PMID 28457750)
- COBL: single-cell sequencing (PMID 28457750)
- ZSCAN9 (zinc finger and SCAN domain containing 9): single-cell sequencing (PMID 28457750)
- LIN7B: single-cell sequencing (PMID 28457750)
- SPATA33: single-cell sequencing (PMID 28457750)
- RRAGD: single-cell sequencing (PMID 28457750)
- OSBPL8: single-cell sequencing (PMID 28457750)
- RYR2: single-cell sequencing (PMID 28457750)
- ZFYVE16: single-cell sequencing (PMID 28457750)
- PON3: single-cell sequencing (PMID 28457750)
- FSD1L: single-cell sequencing (PMID 28457750)
- KIFAP3: single-cell sequencing (PMID 28457750)
- SURF2: single-cell sequencing (PMID 28457750)
- GOLIM4: single-cell sequencing (PMID 28457750)
- CHIC2: single-cell sequencing (PMID 28457750)
- SPA17: single-cell sequencing (PMID 28457750)
- CDC42EP3: single-cell sequencing (PMID 28457750)
- C5orf47: single-cell sequencing (PMID 28457750)
- INPP1: single-cell sequencing (PMID 28457750)
- INTS10: single-cell sequencing (PMID 28457750)
- RHOD: single-cell sequencing (PMID 28457750)
- CNN1: single-cell sequencing (PMID 28457750)
- PAM: single-cell sequencing (PMID 28457750)
- CFAP57: single-cell sequencing (PMID 28457750)
- SPTBN2: single-cell sequencing (PMID 28457750)
- PI4KB: single-cell sequencing (PMID 28457750)
- PLPP2: reported as PPAP2C; single-cell sequencing (PMID 28457750)
- MAL2: single-cell sequencing (PMID 28457750)
- OSR2: single-cell sequencing (PMID 28457750)
- GFRA3: single-cell sequencing (PMID 28457750)
- PTBP2: single-cell sequencing (PMID 28457750)
- TANC2: single-cell sequencing (PMID 28457750)
- MAGEB6 (MAGE family member B6): single-cell sequencing (PMID 28457750)
- CEP85L: single-cell sequencing (PMID 28457750)
- PPFIA1: single-cell sequencing (PMID 28457750)
- MTUS1: single-cell sequencing (PMID 28457750)
- LIMCH1: single-cell sequencing (PMID 28457750)
- BNIP3L: single-cell sequencing (PMID 28457750)
- DUSP7: single-cell sequencing (PMID 28457750)
- ABCA17P: single-cell sequencing (PMID 28457750)
- ABCG2: single-cell sequencing (PMID 28457750)
- SUPT20H (SPT20 homolog, SAGA complex component): single-cell sequencing (PMID 28457750)
- MXD4 (MAX dimerization protein 4): single-cell sequencing (PMID 28457750)
- ZNF521: single-cell sequencing (PMID 28457750)
- EIF5: single-cell sequencing (PMID 28457750)
- MSL3: single-cell sequencing (PMID 28457750)
- DCAF12L1: single-cell sequencing (PMID 28457750)
- NAALAD2: single-cell sequencing (PMID 28457750)
- HSPBP1: single-cell sequencing (PMID 28457750)
- KCNAB1 (potassium voltage-gated channel subfamily A regulatory beta subunit 1): single-cell sequencing (PMID 28457750)
- RAMP1: single-cell sequencing (PMID 28457750)
- DGAT2: single-cell sequencing (PMID 28457750)
- LOC100505549: single-cell sequencing (PMID 28457750)
- PIWIL4: single-cell sequencing (PMID 28457750)
- TESC: single-cell sequencing (PMID 28457750)
- CDIPTOSP: reported as CDIPT-AS1; single-cell sequencing (PMID 28457750)
- EFHC2: single-cell sequencing (PMID 28457750)
- ZNF800: single-cell sequencing (PMID 28457750)
- MCRS1: single-cell sequencing (PMID 28457750)
- TXNIP: single-cell sequencing (PMID 28457750)
- ELAVL2: single-cell sequencing (PMID 28457750)
- MCUB: reported as CCDC109B; single-cell sequencing (PMID 28457750)
- ATP1B1: single-cell sequencing (PMID 28457750)
- TBL1XR1: single-cell sequencing (PMID 28457750)
- MCRIP2: reported as FAM195A; single-cell sequencing (PMID 28457750)
- TCF7L1: single-cell sequencing (PMID 28457750)
- GNAL (G protein subunit alpha L): single-cell sequencing (PMID 28457750)
- SLC41A3: single-cell sequencing (PMID 28457750)
- C14orf39: single-cell sequencing (PMID 28457750)
- DEDD: single-cell sequencing (PMID 28457750)
- CEP131 (centrosomal protein 131): single-cell sequencing (PMID 28457750)
- CCDC112: single-cell sequencing (PMID 28457750)
- SEMA3C: single-cell sequencing (PMID 28457750)
- TJP1: single-cell sequencing (PMID 28457750)
- CPA2: single-cell sequencing (PMID 28457750)
- KAT8 (lysine acetyltransferase 8): single-cell sequencing (PMID 28457750)
- EMB: single-cell sequencing (PMID 28457750)
- ART3: single-cell sequencing (PMID 28457750)
- TSPAN12: single-cell sequencing (PMID 28457750)
- CRACD (capping protein inhibiting regulator of actin dynamics): reported as KIAA1211; single-cell sequencing (PMID 28457750)
- MBOAT2: single-cell sequencing (PMID 28457750)
- SECISBP2: single-cell sequencing (PMID 28457750)
- PACS2: single-cell sequencing (PMID 28457750)
- ZBTB38: single-cell sequencing (PMID 28457750)
- SERPINE2: single-cell sequencing (PMID 28457750)
- TDRD5: single-cell sequencing (PMID 28457750)
- RNF157 (ring finger protein 157): single-cell sequencing (PMID 28457750)
- PCOLCE2: single-cell sequencing (PMID 28457750)
- HECTD1: single-cell sequencing (PMID 28457750)
- POLI (DNA polymerase iota): single-cell sequencing (PMID 28457750)
- CD82: single-cell sequencing (PMID 28457750)
- NOTUM: single-cell sequencing (PMID 28457750)
- CAST: single-cell sequencing (PMID 28457750)
- KCTD13: single-cell sequencing (PMID 28457750)
- P4HA2: single-cell sequencing (PMID 28457750)
- LDHC: single-cell sequencing (PMID 28457750)
- FBXO25: single-cell sequencing (PMID 28457750)
- GNPDA2: single-cell sequencing (PMID 28457750)
- TLK1: single-cell sequencing (PMID 28457750)
- PHF8: single-cell sequencing (PMID 28457750)
- TSPAN33: single-cell sequencing (PMID 28457750)
- TEX101: single-cell sequencing (PMID 28457750)
- RGS2: single-cell sequencing (PMID 28457750)
- CCDC172 (coiled-coil domain containing 172): single-cell sequencing (PMID 28457750)
- MAGEA4: single-cell sequencing (PMID 28457750)
- CYP11A1: single-cell sequencing (PMID 28457750)
- NR3C1: single-cell sequencing (PMID 28457750)
- NRXN1: single-cell sequencing (PMID 28457750)
- TTC3: single-cell sequencing (PMID 28457750)
- SUPT5H: single-cell sequencing (PMID 28457750)
- STPG1: single-cell sequencing (PMID 28457750)
- TCEAL4: single-cell sequencing (PMID 28457750)
- VCX: single-cell sequencing (PMID 28457750)
- ZBTB20: single-cell sequencing (PMID 28457750)
- VCX3B (variable charge X-linked 3B): single-cell sequencing (PMID 28457750)
- GFPT2: single-cell sequencing (PMID 28457750)
- HYDIN: single-cell sequencing (PMID 28457750)
- PEMT: single-cell sequencing (PMID 28457750)
- POTEF: single-cell sequencing (PMID 28457750)

Cell Ontology: CL:0000586
Papers: Single-Cell RNA-Seq Analysis Maps Development of Human Germline Cells and Gonadal Niche Interactions. Cell stem cell 2017 (PMID 28457750)
